# PMC4196925-pone.0109760.s005.xlsx-Supp Table 1 Genes In Immune mo-ZBTB7B Mod ZBTB7B

Organism: Homo sapiens
Source: Enrichr library Rummagene transcription factors
Set type: gene sets mined from supplementary tables of open-access papers
Resource: https://rummagene.com/

Genes (98):
ACTR3 ANP32A ANP32CP ARAP1 ARID3A ARL11 ARPC2 ARRB2 ATG3 ATOSB CAP1 CAPZA2 CD53 CDC42 CHST15 CMTM6 CPQ CRISPLD2 CSF2RA CYB5R4 DAZAP2 DEDD DENND10 DENND10P1 DNTTIP1
DOK3 FBXL5 GNAI2 GRB2 HCK HCLS1 HRH2 IFNGR1 IFNGR2 IGSF6 IL17RA KIF13A LASP1 LAT2 LCP1 LIN7A LRRC25 LSP1 MCU MTMR3 NCF2 NFAM1 NLRP12 NPL NUMB
OSTF1 PCBP1 PFKFB4 PPP3R1 PRKCD PSEN1 PTAFR PTPN6 RAB11A RAB2A RAB31 RAB7A RASGRP4 RASSF2 RBM47 RBPJ RGS19 RTN3 SDCBP SH3KBP1 SIRPA SIRPB1 SIRPG SLC16A5 SLCO3A1
SNX27 SPI1 ST3GAL6 TAF12 TFE3 TLN1 TLR2 TM9SF2 TMBIM6 TMEM127 TPD52L2 UBAP1 UBE2R2 VASP VAV1 VDR VSIR WAS WBP1L ZBTB7B ZFAND3 ZMPSTE24 ZNF467

Study: PMC4196925
